CTBP1 25329375 ChIP-Seq LNCAP Human
Homo sapiens, Enrichr library ChEA 2022

Study: PMID:25329375
Set type: target genes near binding peaks of a transcription factor in ChIP experiments
Resource: https://maayanlab.cloud/chea3/

Genes (885):
MAB21L1, SRRM4, KIF26B, ZPBP, KLC2, PRKCQ, ADAMTS10, PCLO, DHRS2, KCNK2, AQP8, GRIA4, ACADM, RYR2, MSR1, CAMTA1, CCNG1, ANKRD20A1, SSH2, ZNF267, SARDH, STAM, JAM2, ZCWPW2, TERF1,
MYOM2, SORCS1, KIF24, IL20RB, MYH15, ZNF354C, MRGPRX1, TBC1D7, ZNF235, PDSS1, CD93, MATN1, CDH10, PROM2, TMTC2, OR4L1, UNC5D, BDKRB2, ARB2A, SLC35F4, KIF16B, ZNF718, PIGN, GPATCH8, EDEM3,
CEBPA, PRICKLE1, LIPH, CHST11, TMEM72, SCEL, YTHDC2, GDAP1, PIK3C2G, EMB, NPFF, CTNND2, TMEM135, DPH5, KCNQ3, KIAA0040, PFN2, ZDHHC5, CTNND1, B3GALT2, ADAM28, GYPC, LTBP2, SESN3, KCNV1,
GFM2, MTHFD1, ABL2, CACNG3, PDE3A, ENO1, TPK1, ISG20L2, LYRM4, ADCY8, DNAH11, NFKBIZ, KIR3DL2, PDGFD, OR9Q1, C9, LHFPL2, OTUD1, NNMT, MAST4, AGK, NIPAL2, CABIN1, RAD51AP2, SDAD1,
TYK2, CYP2C9, PLEKHG4B, COL11A2, TRPM1, OR5M8, CDC14C, CEP70, SNX16, GNAL, AGTPBP1, TRAF3, SH2D4A, TTC3, RWDD3, HAO1, PUS7L, MED15, CPLX2, ROBO1, MAG, SEL1L, PRKD1, RCN1, EFNA5,
OTOL1, ZNF716, GTSF1L, NBPF1, PRLHR, PURG, LRTM1, CDH2, SMYD2, CDK5RAP2, ZNF706, SGCZ, KCND3, CAPN12, FANK1, ZNF492, ZBTB7C, SEC61G, P2RY1, IL31RA, KCNK5, NCOR2, ZNHIT6, HS3ST4, OR10H5,
ARFGEF1, RBX1, TIAM1, NEDD1, EYA2, UHMK1, LRRTM3, POTEA, CLU, CRYBB3, GSDMC, CNTN1, ARHGAP21, ZCCHC7, UBE2D2, ADAMDEC1, RABAC1, GRIN2A, DOK5, TLE4, XKR3, NARS2, GDPD4, MAP4K1, ERCC4,
COMMD3, SPEF2, COX7C, SCARB1, KCTD16, ZNF227, DMRTA1, RUMY4, MACROD2, ZNF703, TSHZ2, MPRIP, RNF152, DCAF4L2, GOLGA6L6, ZFHX4, LHX5, SORCS3, TMEM44, SYN2, CNTNAP5, LRRC30, SERINC3, TMEM217, HAS2,
SLC7A14, FMN2, FEZ1, FSHB, COL1A2, SHE, S1PR1, ATG2A, TRPM6, ZBTB35, POLR2J2, DOCK2, PCNP, ANKRD30B, STMN4, VCF2, GTF2A1, ANKRD40, XYLT1, DDX10, NQO1, TMPO, MS4A2, CSMD1, VAV1,
ITFG1, CLASP2, AATF, ITPRIPL2, ZNF644, AVL9, HNF4G, WDR89, MDP1, MLLT1, GRIK3, CACNA1A, GPR78, ARHGAP5, FCRL5, CHODL, CCDC59, ANKFN1, DERA, ACTL9, ALG10, RASA2, BPY2C, ETNK1, GINS1,
SUCLG2, RBBP8, ZNF423, NEURL3, TPRG1, DUX4, ZHX2, DHX8, BNC1, ACO1, PBX1, LIPA, CACNG1, CLEC7A, OCIAD1, CXCR4, SYNE2, ANGPT1, BASP1, GPR135, SOX2, CWH43, ACP6, ZBTB16, ZNF99,
TXN2, ACSM2B, RCOR1, MCCC2, COL12A1, XKR4, USE1, ZNF519, NUP93, POLA2, CDCA2, TMEM182, FGF20, RRP12, NRG1, GPR101, LRRC2, PRKAB2, NFIL3, PRSS8, DPP6, USP14, OR11H12, GABRG1, ZNF507,
EVL, COX16, TSC22D1, GALNT11, TCF4, NR2F2, PRSS54, CSMD3, ZNF717, USP7, ANO5, ZNF540, FLRT3, MRPL48, MAML1, ANXA3, MAST2, SMC5, CCDC152, GRIA1, TOX, NPHP4, SEC22B, CD48, SPRN,
ADAMTS3, PSKH2, HCN1, EFR3A, PRMT8, SYT13, ALPK2, MAP1LC3B2, EPHB4, SLC35A3, KLHL14, ARL15, CADM1, ALG10B, SLCO5A1, IPO8, UGT2B4, FAM171A1, MEP1B, PTPRD, TMEM215, MBD3L3, EPHA4, ACTRT2, ZFP36L1,
KRTAP5-5, CHST9, HORMAD1, COTL1, REEP3, CMIP, CPA1, IKBKE, PRKCH, AMY1C, CRYBG3, SH3GL1, KIF21A, SETBP1, KSR2, MITF, NCOR1, KCNJ12, C8B, LRRIQ3, POM121L12, CST7, PID1, FOXL2, TRIM32,
FZD2, LSM6, HELZ, PTN, DYNC2H1, FYCO1, ARAP2, FOXA2, NBEA, PRSS55, OPCML, FBN2, ELFN2, CDKAL1, EDIL3, MAP2K3, KLF9, SLC19A1, KIF3A, SPRY3, ZSCAN5B, B4GALNT3, ADAM12, CBLN4, RGS7,
FAR2, ABCC6, SERHL2, ADARB2, SPIN4, CHD9, CELF2, FKBP4, ZNF407, FGF7, DCUN1D4, ST18, HDGF, USP25, ZWINT, NPSR1, FOXC1, FXYD4, AGBL4, ABI3BP, CHL1, SI, TCP10L, LRGUK, EYA1,
PELO, RAG2, RNF125, ZMYND8, SHISA9, MYOZ3, SIM2, NTF3, SLC12A7, SYN3, LRRC55, SGPP1, MOSPD3, SPAG17, NFIB, TSSK6, SDK1, NETO2, SALL4, MTMR6, OSCP1, YTHDF3, GLRX3, TCF20, FAM135B,
BET1, THOC3, SUDS3, PSMB4, POU1F1, DUSP18, RAPH1, RNASE3, ZNF846, SYK, ASCL1, PKN2, FAT3, PPM1F, NCAM2, DTX4, ZFP64, GABRA5, SOX5, GALC, RFFL, POU2F2, ABCA8, ADRA1D, CHRM3,
DPYD, FFAR3, DSCAM, PODXL, IGFBP1, MEX3C, CDK8, COBL, NRG3, RIOK2, PHLPP1, PRKCB, RFX3, LGMN, SUSD2, SPATA2, RPL10L, OTOR, ZRANB2, NRXN3, TPST1, CDH4, SRC, PRIM2, NOVA1,
CPNE8, TJP2, B3GAT1, FAM3C, HS3ST3A1, CHORDC1, ART3, PSMG2, SEMA3E, OCLN, ZDHHC9, TSHR, SLIT2, DAAM1, TYRP1, OR11H1, STARD4, RASEF, SNAI1, OBSL1, SOX9, SEMA5A, QRFPR, HTR5A, COXFA4,
WLS, TOPBP1, CDH8, MRPS30, KHDRBS3, GCLC, TUSC1, SULF2, GALNTL5, TMEM121, NUP50, OVCH2, SHB, TMEM132B, DLGAP1, ELAVL2, INSM2, AMN, MANF, SYT9, OSBPL11, GOT2, SCIN, COLEC10, ASAH2,
KCNMA1, KCNA10, OR56A1, MAML2, NLGN1, ARRDC2, FAM114A2, ZRANB1, SOD1, KCNU1, SOX6, YARS2, PRPSAP2, MAN1A1, SST, TLR4, NRXN1, ZNF418, CHD1L, ZNF2, CDH18, ZMYM6, MAP3K9, ATP2B4, KCNJ6,
TTLL6, VGLL3, EPB41L3, CACHD1, NUP153, HOXC13, KIAA1328, CARTPT, CDH6, GOLPH3, XPNPEP1, TCL1A, GOLM1, ADAMTS5, VIP, CELF4, SAMD9, ZP4, BCAN, DEDD2, KHDRBS2, WFDC3, HRC, ZNF337, HORMAD2,
MMEL1, OR4C13, UBE2V2, ABCD2, CADM2, PROX1, KCTD1, SEC14L4, NUDT12, ADCY2, GLB1L3, SCGB1C1, PHKB, SEMA3A, GATA3, ISM2, FAM43A, NEBL, TBXAS1, DEFB125, APBB1IP, GALP, GHSR, ABHD3, SLC2A4RG,
GPR139, HLA-G, FRG1, API5, SLC2A13, VEPH1, DPYSL2, GNAQ, FAM86B2, OR4Q3, CTNNBL1, UTP18, PPM1E, KCNJ2, OCIAD2, SVIP, EBF2, TGS1, LYAR, TP53TG3, TANK, ZNF595, CACNA1I, FRMPD2, GPX7,
AUTS2, WFDC8, TNIK, F5, PPP1R3A, PEX5L, FAM181B, ZMAT4, FGF9, SETD1A, FAM110C, LRRCC1, TRUB1, CAPN1, PLCL2, OR4A5, DHX35, IFNAR1, POTEH, LCN12, OXCT1, IRS4, CDCA7L, SCUBE3, ACSS3,
B3GALT5, HPS3, CYP26A1, GRM7, SEC23A, PIAS4, FHIT, LONRF1, SERPINC1, GPR3, RPUSD1, DOCK1, FZD8, ATOH1, KCNA4, LMAN1, CYP2E1, COL2A1, BMP7, OR7E24, TMEM184A, TNFRSF10D, COL15A1, BDKRB1, ZBTB41,
MYO18B, TAC1, ZNF835, POTEG, DMRT1, PDZD2, MTA2, CD5L, LCOR, NAA30, DTWD2, KBTBD3, ABCD4, IRX3, ARSK, ADAMTSL1, RPSA2, ZNF493, NOS1, SSTR1, CDH11, PCDH20, QTMAN, PLCB4, ZFPM2,
PRDM5, KRT222, RUNX1T1, CNTN5, PYDC2, MAD2L1, COPB2, HSD17B2, CNTNAP2, CDH9, KCNT2, AMPH, SLITRK5, KCNH8, ACTR3B, NUF2, GPR26, NHLH2, CD180, FFAR2, PVALB, FSCB, PIK3R1, CEP350, ACP5,
MBD1, FBXO4, TRIM48, TMX1, CALCOCO2, GLT1D1, CDC42EP3, FLI1, PRPS1L1, LRFN5, OR4A47, LRRC7, IL12A, ZNF521, IFI16, DMRT2, FLRT2, PAH, NRARP, DAZ4, FGF12, GOLGA7, DHX32, ZNF586, PARN,
ROCK1, TTC8, DAB2IP, PTBP1, OR4P4, RUNX1, NBPF10, DLG2, PNOC, CDH5, SLC30A5, TMEM126B, EGFLAM, TMEM132C, PDGFRL, RDH10, TRIM33, TMEM106B, ASCL4, FRYL, AJAP1, CD86, PEPD, LCE2D, CUX2,
LSM5, MRPS33, CYLC2, PTPRS, BTBD3, KIRREL3, RFX5, PDE1B, TBX1, OR12D3, NELL1, SLC6A15, TRIM39, BMP4, CHSY3, TRIM29, ARID1A, TEP1, NEDD4L, SLC38A4, LRRC4C, SH2D2A, CYP4B1, UNC93B1, POTED,
TCERG1L, BCHE, RABGEF1, APOL3, STAC, PTBP2, OR4N2, DDR2, RGS5, STX17, IRX1, APOBEC4, ITPR2, PCDH10, TMEM38B, CEP192, NMUR2, ZNF516, VRK1, HRH2, PDZRN4, SLC38A2, COX6C, POU3F1, RBM15B,
MKRN3, RAB3C, SEC22A, DNAJC5B, TESK1, TMEM233, CHD7, STOX1, AQP10, RORB, MFN1, LMO4, SLC27A1, RPS6KC1, NEO1, PRDM2, NPAS3, BICD1, ZNF544, SEPHS1, AKR1E2, TRIM42, HMGXB4, PEBP1, RBM19,
PPP2R2B, MRPL13, PLXNA2, TMEM108, FBXO47, BCL7B, PLD3, RIPK4, PTER, MOCOS
